Organism: Homo sapiens
Source: Enrichr library Rummagene signatures
Set type: gene sets mined from supplementary tables of open-access papers
Resource: https://rummagene.com/

Labelled up (343):
INPP5A CCNJ PPP2R2A LPIN2 ALDH1A3 IL6ST SIX5 DIO3 USP17L26 ADCY6 CAST POU5F1 EGFLAM ALDOC SERPINH1 MYO9A RHOBTB1 RRM2B NOP56 KDM4A BANP HOOK2 VSTM4 IGF2R USP17L8
SNF8 JMJD8 CLASP1 BCAN USP17L20 LSM1 SUN2 ZFP91 KPNA1 UTY TTC39C WDR11 GAB2 BCL6 HOXA2 BRD3 LEPR MYADM ECD ERAP1 CAPN5 USP17L3 HAND2 ATP5MGL SLC9A7
USP17L2 KDM4C PCCA CAPN1 SMG6 CDC50A USP17L30 STUB1 USP17L7 MAP3K20 UBE4A USP17L22 PRRC2B FBXL18 PSMD1 FSTL4 CUL4A SH3TC2 PDPK1 HYOU1 EFCAB10 COL6A2 KIF13B RUVBL1 RNF144A
P4HB RAB30 ZHX3 HS3ST5 MYL9 THBS3 RAB1C PTGDR2 NQO1 MUC20 TCP11L1 MAPRE3 ERCC4 USP17L4 OR2A4 HEATR5A ADAM9 CYYR1 TK2 NINJ2 REV3L SRP54 HYCC2 NKX3-1 TNFRSF10D
SNX29 RFX3 USP17L25 RAB27B UCKL1 SMAD9 USP17L17 METTL25 UBE2E1 TMEM254 TMOD1 RNF26 USP17L11 ZMIZ2 TNFRSF10B NOB1 VRK2 PDGFC ST3GAL3 CORO1A HGS UBA5 NKD1 DFFA ITPR1
AVL9 ACTG1 USP17L15 USP17L27 MXD1 RABGAP1L TPCN2 ERCC6 USP17L21 ASIC1 ST8SIA6 DLGAP1 USP17L1 DLGAP4 HMGCS1 ID2 RASAL2 USP17L10 ZBTB20 FAM3D KCNC4 CERS2 EMC3 SPTBN1 SOX2
POLG ORC2 FKBP4 COX7A2 ZNF641 BACE1 USP17L18 IFITM2 SLC7A8 ELK3 RNF14 CA5B LBX2 ALDH1L2 KPNB1 PSMB7 ANKRD11 FUS RTN3 DYNC1LI2 NICN1 USP17L24 USP17L28 HEXD MGAT2
BAG4 CARHSP1 ATP5MG PI4K2B CMTM8 ZNF407 VPS51 VPS13B DIPK2B KLF6 CLDN10 GALNT2 CLTC ALX3 TMOD3 RO60 ATF2 TUBA4A FBXL19 ZNF23 MCMDC2 USP17L29 IRF2BP2 PPIC BAG3
DIS3L2 ASIC2 OR2A7 MEIS2 INAFM1 HOXA1 SAMD4B PRMT5 PIGT GDF11 TBCA CFAP126 GNPNAT1 HP1BP3 TMEM184B CBX8 USP17L12 KCNIP4 VPS9D1 RPL34 ABTB3 MAZ IFITM3 ARL8B NPPA
NOP14 VPS52 ZBTB37 RAB1B ZNF512B OS9 SLC7A11 NOL8 VWA5B2 TMEM161B PIK3CA KIFAP3 VCAN HIF1A TROAP TUBB2B CADM1 NUDT22 IKBKB SNX29P2 COX7A2P2 EHBP1 TMEM165 PITPNB CYB5D2
TANGO6 TRNAU1AP POU5F1B USP17L13 FURIN GAB4 LRRC52 FANCL PIEZO1 GASK1B TNFRSF10C CNTF FGF1 DMAC2L PTDSS2 LRRK1 CLCA4 HOXA11 RUSC2 RGP1 ALG3 CYBC1 CTBP1 PEX1 GPC6
USP22 NOL10 SLC2A13 ZSWIM8 SIKE1 MYO1D FSIP2 GRM7 HMGA1 NFATC2IP TNFRSF10A PATL1 NAPA PCGF1 CD24 OR2A1 TRIML1 RFX5 SARNP MYH11 HTR2B CLCN6 ANKFY1 BRI3BP MAPKBP1
PDPK2P CDKN2B SKAP1 SVIL ERO1A CCDC86 LSM5 PPFIA1 ARHGDIA TEX261 TARS1 THBD OR2A42 NFE2L1 USP17L19 MARVELD1 PXN PRPH SNAPC2 ATXN3 USP17L6P CCDC59 DZIP1 IL1R1 ASB1
KLHL42 USP17L5 CCDC107 NCAPD2 CCAR2 CNIH3 MKLN1 CENPP FAM193A CRADD SPRY4 KLHL1 CDKN2A DNAJC4 SALL2 DET1 MORC2 KDM5C

Gene list: PMC8452921-Table 1.XLS-up L P Vs L D-Unnamed 18
Study: PMC8452921
